Phenotype: Abnormal ear morphology
Species: Homo sapiens
Database: Human Phenotype Ontology gene annotations
Description: Any structural anomaly of the ear.
Identifier: HP:0031703
Parent terms: is a Abnormality of the ear
Child terms with annotated genes: Abnormality of the outer ear (1384); Abnormality of the inner ear (94); Abnormality of the middle ear (678); Aplasia/Hypoplasia of the ear (225); Neoplasm of the ear (29)
Further genes annotated only to more specific terms: 1752

Genes with this phenotype in their diseases (2):
- PIGH (phosphatidylinositol glycan anchor biosynthesis class H): glycosylphosphatidylinositol biosynthesis defect 17 (OMIM:618010)
- SIM1 (SIM bHLH transcription factor 1): 6q16 microdeletion syndrome (ORPHA:171829, occasional)

Genes in whose patients this phenotype was looked for and not seen (1):
- ESRRB (estrogen related receptor beta): autosomal recessive nonsyndromic hearing loss 35 (OMIM:608565, 0/8)
